# focal hair loss in abdominal region

Organism: Mus musculus
Source: Mouse Genome Informatics, Mammalian Phenotype annotations of single-gene genotypes

focal absence of hair on the abdomen, in those areas where hair is normally expected, resulting in visible patches of skin and uneven spots of hair growth on the body

Genes whose perturbation gives this phenotype (1):
- Dsg4 (desmoglein 4): Dsg4<m1Btlr>/Dsg4<m1Btlr>

Identifier: MP:0013115
Parent terms: is a focal hair loss
